Organism: Mus musculus
Source: Mouse Genome Informatics, Mammalian Phenotype annotations of single-gene genotypes

Genes whose perturbation gives this phenotype (1):
- Snap25 (synaptosomal-associated protein 25): Snap25<tm1Mcw>/Snap25<tm1Mcw> PMID:11753414

Phenotype: blotchy skin
regions of spotted discoloration appearing in the dermal tissue
Identifier: MP:0002897
Parent terms: is a abnormal skin appearance
